Reactome Pathways 2024
Organism: Homo sapiens
Source: Harmonizome
Sets of proteins participating in pathways from Reactome, updated for 2024

## IRS activation
Genes: GRB10, INS, INSR, IRS1, IRS2

## The AIM2 inflammasome
Genes: AIM2, CASP1, PYCARD

## RUNX1 regulates expression of components of tight junctions
Genes: CBFB, CLDN5, OCLN, RUNX1, TJP1

## Regulation of MITF-M dependent genes involved in metabolism
Genes: MITF, PPARGC1A, SIRT1

## TLR3 deficiency - HSE
Genes: TLR3

## Drug-mediated inhibition of MET activation
Genes: HGF, MET

## Beta-ketothiolase deficiency
OMIM mapping confirmed by DO. [SN]. (Human Disease Ontology, DOID_14723)
Genes: ACAT1

## Intestinal saccharidase deficiencies
Genes: LCT, SI

## lestaurtinib-resistant FLT3 mutants
Genes: FLT3

## Inhibition of TSC complex formation by PKB
Genes: AKT2, TSC1, TSC2

## quizartinib-resistant FLT3 mutants
Genes: FLT3

## Respiratory syncytial virus genome transcription
Genes: HSPA8, OCA2

## XAV939 stabilizes AXIN
Genes: TNKS, TNKS2

## Leukotriene receptors
Genes: CYSLTR1, CYSLTR2, GPR17, LTB4R, LTB4R2

## MPS IIIA - Sanfilippo syndrome A
Genes: SGSH

## Degradation of GABA
Genes: ABAT, ALDH5A1

## Impaired BRCA2 binding to SEM1 (DSS1)
Genes: BRCA2, SEM1

## betaKlotho-mediated ligand binding
Genes: FGF19, FGFR4, KLB

## Proton/oligopeptide cotransporters
Genes: SLC15A1, SLC15A3, SLC15A4

## Propionyl-CoA catabolism
Genes: MCEE, MMAA, MMUT, PCCA, PCCB

## NVP-TAE684-resistant ALK mutants
Genes: ALK

## Drug resistance of ALK mutants
Genes: ALK

## semaxanib-resistant FLT3 mutants
Genes: FLT3

## Signaling by extracellular domain mutants of KIT
Genes: KIT

## SARS-CoV-2 targets PDZ proteins in cell-cell junction
Genes: CRB3, GJA1, PALS1, PATJ, TJP1

## TLR3-mediated TICAM1-dependent programmed cell death
Genes: CASP8, FADD, RIPK1, RIPK3, TICAM1, TLR3

## sunitinib-resistant FLT3 mutants
Genes: FLT3

## Alpha-oxidation of phytanate
Genes: ALDH3A2, HACL1, PECR, PHYH, SLC25A17, SLC27A2

## Resistance of ERBB2 KD mutants to lapatinib
Genes: CDC37, ERBB2, ERBIN, HSP90AA1

## Imatinib-resistant PDGFR mutants
Genes: PDGFRA

